# facial lobe

Organism: Danio rerio
Source: Alliance of Genome Resources curated wild-type expression
Aspect: zebrafish anatomy

Hindbrain nucleus that doesn't project to the spinal cord.

Genes expressed here (27):
- cadm2a (cell adhesion molecule 2a): (Adult, RNA in situ) PMID:18095341
- oprk1 (opioid receptor, kappa 1): (Adult, RNA in situ) PMID:16842913
- kiss1ra (KISS1 receptor a): (Adult, immunohistochemistry) PMID:31471710
- prok2 (prokineticin 2): (Adult, RNA in situ) PMID:20102264
- cadm4 (cell adhesion molecule 4): (Adult, RNA in situ) PMID:18095341
- cadm3 (cell adhesion molecule 3): (Adult, RNA in situ) PMID:18095341
- phox2bb (paired like homeobox 2Bb): (Adult, immunohistochemistry) PMID:22473338; (Adult, RNA in situ) PMID:22473338
- oprd1b (opioid receptor, delta 1b): (Adult, RNA in situ) PMID:17170080
- prom1b (prominin 1 b): (Adult, RNA in situ) PMID:23723983
- auts2b (activator of transcription and developmental regulator AUTS2 b): (Juvenile:Days 30-44, RNA in situ) PMID:28626003
- grm8a (glutamate metabotropic receptor 8a): (Adult, RNA in situ) PMID:35769333
- septin3 (septin 3): (Adult, RNA in situ) PMID:28261064
- grm8b (glutamate metabotropic receptor 8b): (Adult, RNA in situ) PMID:35769333
- mir34a (microRNA 34a): (Adult, RNA in situ) PMID:17711588
- auts2a (activator of transcription and developmental regulator AUTS2 a): (Juvenile:Days 30-44, RNA in situ) PMID:28626003
- dre-mir-153a (microRNA 153a): (Adult, RNA in situ) PMID:17711588
- setd5 (SET domain containing 5): (Adult, RNA in situ) PMID:36613611
- septin8a (septin 8a): (Adult, RNA in situ) PMID:28414113
- septin5b (septin 5b): (Adult, RNA in situ) PMID:28261064
- msi1b (musashi RNA binding protein 1b): (Adult, RNA in situ) PMID:23723983
- cadm1a (cell adhesion molecule 1a): (Adult, RNA in situ) PMID:18095341
- cadm1b (cell adhesion molecule 1b): (Adult, RNA in situ) PMID:18095341
- fbrsl1 (fibrosin like 1): (Juvenile:Days 30-44, RNA in situ) PMID:28626003
- prom1a (prominin 1a): (Adult, RNA in situ) PMID:23723983
- cadm2b (cell adhesion molecule 2b): (Adult, RNA in situ) PMID:18095341
- septin8b (septin 8b): (Adult, RNA in situ) PMID:28414113
- septin5a (septin 5a): (Adult, RNA in situ) PMID:28261064

Identifier: ZFA:0000512
Synonyms: lobus facialis; LVII
Parent terms: is a hindbrain nucleus; part of medulla oblongata
